Recruitment of NuMA to mitotic centrosomes
Homo sapiens, miEAA, miRPathDB Reactome mature

microRNAs (6):
hsa-miR-550a-3p, hsa-miR-378a-3p, hsa-miR-193b-3p, hsa-miR-200c-5p, hsa-miR-16-5p, hsa-miR-186-5p
